# Cell line expression cluster 56: Non-specific - Sensory perception

Organism: Homo sapiens
Source: Human Protein Atlas

Genes (262):
AC005726.1, ADAT2, AGAP4, AGAP5, AGAP6, AGAP9, AMY2B, ANKAR, ANKRD36, ANKRD36B, ANKRD36C, ANKRD61, ARGFX, ARHGAP11B, ARL17B, ASB14, ASB16, ASIC5, ATP23, ATP5MGL, ATP9B, BCAS3, BEST2, BOLL, BTAF1,
BTBD19, C12orf71, C1orf146, C1QTNF9, C21orf140, C2orf80, C4orf36, C5orf63, C6orf163, C9orf153, CATSPER2, CATSPER3, CATSPERH, CCDC14, CCDC200, CCDC38, CCDC39, CCDC57, CCDC62, CCNL2, CCNT2, CDC14C, CDK3, CEP152, CFAP44,
CFAP54, CFAP74, CHRM3, CLDN20, CLHC1, CPT1B, CRYGS, CSTL1, CYTH2, DEFB105A, DEFB130A, DEFB130B, DNAJB7, DND1, DRC2, DUSP28, DUXA, DYNAP, DYNLT4, EBLN1, EBLN2, EDDM13, ELAPOR2, ENSG00000249209, ENSG00000268533,
ENSG00000284512, ENSG00000284732, ENSG00000285749, ENSG00000289690, EZH1, FAM186B, FAM193B, FAM221B, FAM47E-STBD1, FBXL2, FNBP4, FREY1, FSIP2, GABRG2, GARIN1A, GCNT7, GEN1, GJB7, GJD4, GNG14, GNRH1, GOLGA6L10, GOLGA6L4, GOLGA8A, GOLGA8B,
GPR83, H2BW1, H3-4, HNRNPA2B1, IFNA1, IFNE, IGFL4, IGSF5, KCNJ14, KIAA1328, KNTC1, L3MBTL1, LDHAL6B, LECT2, LENG8, LILRB5, LRIT3, LRRC37A, LRRC39, LRRD1, LSMEM1, LTB4R2, LY6G5B, LYG1, MAB21L3,
MAT2A, MC2R, MISFA, MMP21, MS4A10, MSANTD2, MSS51, MTCP1, NBPF8, NKTR, NOMO3, NPHP3, NPIPB11, NPIPB12, NPIPB13, NPIPB3, NPIPB4, NPIPB5, NPIPB7, NRG4, NUTM2B, NUTM2G, OR10G3, OR10K1, OR13H1,
OR14J1, OR1A1, OR1I1, OR1J1, OR1M1, OR2AT4, OR2H2, OR2L2, OR2M4, OR2T12, OR4D1, OR4D9, OR4F15, OR4K17, OR52E4, OR52K1, OR56A3, OR56A4, OR56B4, OR5AS1, OR5AU1, OR5B3, OR5T2, OR6J1, OR6Y1,
OR7A17, OR7D2, OR7D4, OR8A1, ORMDL1, OTUD6A, P2RY4, PABPC1L, PACRG, PAXBP1, PBLD, PGBD2, PHKG1, PKD2L2, PLAC8L1, PNISR, POLK, POU5F2, PPP2R2D, PRH2, PROX2, PRP4K, REV1, RNF207, RNPC3,
RPAP2, RRH, RSKR, SEBOX, SENP7, SIRT3, SLC22A13, SLC22A14, SLC44A5, SLC46A2, SLC5A12, SLC6A1, SLCO1A2, SLCO6A1, SNTN, SPDYE1, SPDYE16, SPDYE17, SPDYE21, SPDYE4, SPIN2A, SPINK9, SPRN, SREK1, SRRM5,
SUGP2, TAS2R14, TAS2R20, TAS2R3, TAS2R30, TAS2R31, TAS2R4, TAS2R5, TBC1D3B, TBC1D3C, TBC1D3I, TBC1D8B, TECTB, TEX35, TEX52, THAP2, TIGD1, TMEM212, TRAPPC3L, TRIM66, TRIM73, TSSK4, TTC23L, TTLL3, TYW5,
USP29, VN1R2, WDPCP, WDR72, WSB1, ZC3H8, ZDHHC11, ZDHHC17, ZFYVE27, ZNF121, ZNF326, ZNF596
